Organism: Rattus norvegicus
Source: Gene Ontology annotations
Aspect: biological process
Evidence codes: IEA electronic annotation; IMP mutant phenotype; ISO sequence orthology; ISS sequence or structural similarity

Genes annotated directly (9):
- Bmp2 (bone morphogenetic protein 2): involved in, ISS; ISO
- Bmp7 (bone morphogenetic protein 7): involved in, IEA; ISO
- Hmga2 (high mobility group AT-hook 2): involved in, ISS; IEA; ISO
- Nog (noggin): acts upstream of or within, ISO | involved in, IMP PMID:21238590
- Plaur (plasminogen activator, urokinase receptor): involved in, IMP PMID:11798065
- Six1 (SIX homeobox 1): involved in, IEA
- Six2 (SIX homeobox 2): involved in, IEA
- Tgfbr1 (transforming growth factor, beta receptor 1): involved in, ISS
- Zfp64 (zinc finger protein 64): involved in, ISO

Genes annotated directly: acts upstream of or within, ISO (5):
Fgfr1, Fgfr2, Foxc1, Isl1, Wwtr1

Further genes annotated to more specific terms (147):
Acvr1, Adam15, Akna, Aldh1a2, Alx1, Amer1, Ankrd11, Arb2a, Asz1, Bcl2, Bmpr1a, Cdc42, Cdh2, Cfl1, Chrd, Cited2, Coro1c, Cul7, Cyp26a1, Cyp26c1, Ddx17, Ddx5, Dicer1, Dlg5, Edn1,
Edn3, Ednra, Ednrb, Efna1, Efnb1, Eng, Eomes, Epb41l5, Erbb4, Ext1, Fgf10, Fgf19, Fgf8, Flna, Fn1, Folr1, Foxc2, Frzb, Gbx2, Gdnf, Gfap, Gsc, Gsk3b, Hand2, Has2,
Hes1, Hey1, Hey2, Heyl, Hif1a, Hnrnpab, Htr2b, Jag1, Kbtbd8, Kitlg, Klhl12, Lama5, Lef1, Loxl2, Loxl3, Lrp6, Mapk1, Mapk3, Mef2c, Mir21, Mir222, Mir326, Msx1, Msx2, Ncam1,
Nfatc1, Nolc1, Notch1, Notch4, Nrp1, Nrp2, Nrtn, Olfm1, Osr1, Otud5, Ovol2, Pax2, Pax3, Pax6, Pdcd4, Pdcd6, Pef1, Phactr4, Phox2b, Pitx2, Polr1b, Radil, Ranbp3l, Rbpj, Rdh10,
Ret, Rflnb, Rock1, Rock2, Rtn4, Sack1d, Sema3a, Sema3c, Sema3d, Sema3f, Sfrp1, Shh, Slc39a10, Slc39a6, Smad4, Smo, Snai1, Snai2, Sox10, Sox8, Sox9, Sp6, Spry1, Tasor, Tbx1,
Tbx20, Tbx3, Tcf21, Tcof1, Tfap2a, Tgfb1, Tgfb2, Tgfbr2, Tgfbr3, Tgfbr3l, Timp3, Tmem100, Trim28, Trip10, Twist1, Wnt10a, Wnt11, Wnt16, Wnt2, Wnt4, Wnt5a, Zeb2

GO term: mesenchymal cell differentiation
The process in which a relatively unspecialized cell acquires specialized features of a mesenchymal cell. A mesenchymal cell is a loosely associated cell that is part of the connective tissue in an organism. Mesenchymal cells give rise to more mature connective tissue cell types.
Identifier: GO:0048762
Parent terms: is a cell differentiation; part of mesenchyme development
Child terms with annotated genes: epithelial to mesenchymal transition (81); mesenchymal cell fate commitment (1); mesenchymal cell development (8); neural crest cell differentiation (79); mesenchymal cell differentiation involved in lung development (2); mesenchymal cell differentiation involved in kidney development (5); cardiac endothelial to mesenchymal transition (1); mesenchymal cell differentiation involved in bone development (4)
